Organism: Homo sapiens
Source: ChEA3 tissue library, hematopoietic
Content: genes co-expressed with the factor in samples of this tissue

Co-expressed genes (300):
AC112220.2, AC073987.2, BUB1P1, RNF19BPX, CHEK2P4, IGHVIII-47-1, RP11-1324A7.2, AC090955.5, CTD-2538G9.3, OR5G3, NUP210P2, KPLCE, RP11-672A2.7, CLCP1, TPRX1P1, KB-1433G4.1, CEACAM7, RP1-137F1.3, RP11-811O14.1, B3GNT2P1, AC108059.1, KRT18P35, HSFY2, IGLVV-66, UBE2FP3,
TRBJ1-2, DEFB115, RPS12P15, USH2A, IGLVI-38, DDX4, PGAM1P11, KCTD9P5, RP11-359B20.5, RP11-536C10.26, RPL10P5, MED29, MUC17, ENTHD1, SLC6A2, LL0XNC01-37G1.2, FGF3, SMIM12P1, IFNWP5, OR7E108P, GOLGA6B, RP11-363G10.3, AC144838.2, RP11-751K21.1, CHEK2P5,
RP11-1G11.2, RP11-186O14.7, AP000647.3, ENO1P2, PACS2, DEFB133, CCDC178, LRRC37A6P, AICDA, RP1-34B20.19, HIGD1AP11, RP11-301G23.1, GPN2, RP11-328L11.1, VWA8P1, PRAMEF33, RP11-642E20.2, AIFM1P1, NOS2P2, OR5AO1P, RP11-415H23.4, HTN1, RP11-571I18.2, AC008171.1, RP11-124L9.2,
ADH1B, SSTR2, ADAT2, MMP11, RP11-48L13.1, CLUHP3, PPIE, TAS2R4, IMPG2, KCNV1, TRBJ1-3, SNRPGP12, NME7, ZC3H8, NOPCHAP1, AKR1B15, PSMC6, OR5G5P, HOMER2, SETP16, NR1I3, SLURP1, FAM177A1, RIMS2, MX2,
IGHVII-30-43, DNAH14, AKAP6, SMIM23, RP11-1348G14.7, FRG2IP, VN2R10P, RP11-286N22.8, RPAP2, CTD-2521M24.4, B3GAT1, KCNJ15, SIGLEC21P, PTPN3, FGF13, RP11-136B18.1, ZNF713, ADCY2, AC156455.2, C6orf141, WTIP, RPS4XP8, RPL10AP1, RP11-333E13.4, CYCSP26,
ACSM2B, PCDHB1, DGKB, TIPE3, CFAP69, ARHGAP29, RAPGEF2, STPG1, CA5A, MS4A10, FAM197Y4, TSPAN10, HELB, TMC2, VN1R65P, DYNAP, GOLGA6A, TRIM16L, HES2, SLC14A2, MGAT4C, ZNF556, SYTL2, CFAP54, DEFB121,
KIAA2012, HMGN1P36, KIF13B, ADAMTS4, ACSM2A, PCDHA4, SAG, CPN2, ZNF587P1, SPTAN1, TCF23, ETF1P2, SLC4A8, C4orf36, XPNPEP3, HCAR1, RP11-402K9.1, ANKS1B, DENND2C, GALR1, DENND2A, SHISA9, RP11-307A17.2, CHST6, CCDC170,
ZNF277, EPPIN, NUTF2P5, KCNJ5, CCDC24, PIWIL2, GGT6, CHDH, OR51M1, MYORG, GPRIN2, SPATA6L, ARHGAP28, KIR3DX1, CFAP221, PDE4C, SMYD4, TAAR6, ZNF382, TIMM44, ARMC9, TNR, SYDE2, PCDHA9, C2orf92,
PDE6A, TLCD2, OPRD1, HAMP, WDPCP, CHST12, TYRO3, ZNF850, PLA2G4C, OSBPL10, MOBP, IYD, TRBJ1-1, DDX3P1, OSTCP5, DRAXIN, FAM221A, MCF2L2, CH17-60O17.11, IGHVII-44-2D, DSG3, MDP1, EML1, PROM2, KCNK3,
RBBP8P1, LIX1, AP4S1, TFAP4, GHR, RERG, FER1L4, DNAAF1, PCDHA10, AC008914.1, SULT1B1, LRRC57, SYAP1, ZNF471, RPP14, SULT2A1, NUGGC, DNAI4, GJC1, RP11-758N13.3, GLB1L3, ZNF554, SLC35E3, MARVELD3, PDE11A,
CACNA1A, HTRA4, PLEKHD1, ZNF674, RP11-111M22.2, CCDC30, OR10J8P, TMEM134, PECR, ACBD7, DOCK8-AS1, ADAMTSL3, TMEM120B, DACT3, CHST5, RP11-526I8.2, LRMDA, KIFC3, PKD1L2, GGT5, RP11-536C10.3, HRG, CIMIP5, ZNF70, SH2D3A,
MYH7B, SCN3B, XRCC2, MDS2, NPFFR1, TEX9, GALNT17, SLC29A4, TSLIG3C, FITM2, TNNT2, AP1M2, FAM86B3P, KCNB1, BNIP3P28, FBXO48, RP1L1, SOX13, DUXAP2, FRK, ZBTB8B, ZBTB8A, USHBP1, SVOP, ZNF716

Transcription factor: ZNF124 (zinc finger protein 124)
